Disease: HBV coinfection
Species: Homo sapiens
Database: DisGeNET, all sources
UMLS: C2242656
Class: Disease or Syndrome

Score below 0.1, mostly text-mined (11):
- AGRP (agouti related neuropeptide)
- FBL (fibrillarin rRNA 2'-O-methyltransferase)
- EXT1 (exostosin glycosyltransferase 1)
- GPT (glutamic--pyruvic transaminase)
- IFNA1 (interferon alpha 1)
- IFNA13 (interferon alpha 13)
- IL18 (interleukin 18)
- ALX1 (ALX homeobox 1)
- ARTN (artemin)
- TRAF4 (TNF receptor associated factor 4)
- RAB11FIP3 (RAB11 family interacting protein 3)
